Organism: Mus musculus
Source: miEAA, miRTarBase mature

microRNAs (3):
- mmu-miR-1199-5p
- mmu-miR-1896
- mmu-miR-466f-3p

microRNA set: Smug1
